Diverticular Diseases
Homo sapiens, Enrichr library GeDiPNet 2023

Set type: genes associated with a disease
Resource: http://gedipnet.bicnirrh.res.in/

Genes (60):
- TRPS1 (transcriptional repressor GATA binding 1)
- LYPLAL1-DT (LYPLAL1 divergent transcript)
- TNRC6B (trinucleotide repeat containing adaptor 6B)
- HHIP (hedgehog interacting protein)
- LOXL1 (lysyl oxidase like 1)
- SPINT2 (serine peptidase inhibitor, Kunitz type 2)
- ABO (ABO, alpha 1-3-N-acetylgalactosaminyltransferase and alpha 1-3-galactosyltransferase)
- GTPBP1 (GTP binding protein 1)
- ARHGAP15 (Rho GTPase activating protein 15)
- NISCH (nischarin)
- GPR158 (G protein-coupled receptor 158)
- MAPK12 (mitogen-activated protein kinase 12)
- CACNB2 (calcium voltage-gated channel auxiliary subunit beta 2)
- SCAPER (S-phase cyclin A associated protein in the ER)
- BTD (biotinidase)
- C1QTNF7-AS1 (C1QTNF7 antisense RNA 1)
- ELFN1 (extracellular leucine rich repeat and fibronectin type III domain containing 1)
- STARD13 (StAR related lipid transfer domain containing 13)
- KIAA1217 (KIAA1217)
- ZBTB4 (zinc finger and BTB domain containing 4)
- C1QTNF7 (C1q and TNF related 7)
- OPCML (opioid binding protein/cell adhesion molecule like)
- COLQ (collagen like tail subunit of asymmetric acetylcholinesterase)
- LINC01508 (long independently transcribed non-coding RNA 1508)
- FAM185A (family with sequence similarity 185 member A)
- ING5 (inhibitor of growth family member 5)
- SNX24 (sorting nexin 24)
- TSPAN9 (tetraspanin 9)
- SEM1 (SEM1 26S proteasome subunit)
- BMPR1B (bone morphogenetic protein receptor type 1B)
- EFEMP1 (EGF-like fibulin extracellular matrix protein 1)
- COL6A1 (collagen type VI alpha 1 chain)
- NALF1 (NALCN channel auxiliary factor 1)
- HECW1 (HECT, C2 and WW domain containing E3 ubiquitin protein ligase 1)
- CRISPLD2 (cysteine rich secretory protein LCCL domain containing 2)
- LINC02272 (long independently transcribed non-coding RNA 2272)
- MED12L (mediator complex subunit 12L)
- TNS1 (tensin 1)
- PPP1R16B (protein phosphatase 1 regulatory subunit 16B)
- ANO1 (anoctamin 1)
- BDNF (brain derived neurotrophic factor)
- CENPK (centromere protein K)
- FADD (Fas associated via death domain)
- PCSK5 (proprotein convertase subtilisin/kexin type 5)
- ETFA (electron transfer flavoprotein subunit alpha)
- KCNIP4 (potassium voltage-gated channel interacting protein 4)
- CALCB (calcitonin related polypeptide beta)
- SLC35F3 (solute carrier family 35 member F3)
- LINC01749 (long independently transcribed non-coding RNA 1749)
- KIF26B (kinesin family member 26B)
- DOCK3 (dedicator of cytokinesis 3)
- FIBCD1 (fibrinogen C domain containing 1)
- CALD1 (caldesmon 1)
- UNC50 (unc-50 inner nuclear membrane RNA binding protein)
- KCNK3 (potassium two pore domain channel subfamily K member 3)
- ELN (elastin)
- BABAM2 (BRISC and BRCA1 A complex member 2)
- TIMP2 (TIMP metallopeptidase inhibitor 2)
- ISL2 (ISL LIM homeobox 2)
- CWC27 (CWC27 spliceosome associated cyclophilin)
